GO term: mitochondrial complex I intermediate assembly complex
Species: Bos taurus
Database: Gene Ontology annotations
Description: A protein complex involved in mitochondrial respiratory chain complex I (MCI) assembly. The mitochondrial complex I intermediate assembly (MCIA) complex is an inner mitochondrial membrane complex required for the aggregation, arrangement and bonding together of the subunits of the ND2-module of MCI. In humans, the MCIA complex is formed from NDUFAF1, ACAD9, ECSIT, TMEM126B, TMEM186 and COA1.
Identifier: GO:0160295
Synonyms: MCIA complex; mitochondrial CI assembly complex
Parent terms: is a inner mitochondrial membrane protein complex
Aspect: cellular component
Evidence codes: IEA electronic annotation

Genes annotated directly (3):
- ECSIT (ECSIT signaling integrator): part of, IEA
- NDUFAF1 (NADH:ubiquinone oxidoreductase complex assembly factor 1): part of, IEA
- TMEM186 (transmembrane protein 186): part of, IEA
